Organism: Rattus norvegicus
Source: Rat Genome Database disease ontology annotations
Evidence codes: ISO sequence orthology

Genes annotated directly (6):
- Aurka (aurora kinase A): ISO from CTD PMID:24976383
- Bub1b (BUB1 mitotic checkpoint serine/threonine kinase B): susceptibility, ISO PMID:15475955
- Ckap5 (cytoskeleton associated protein 5): ISO from CTD PMID:24976383
- Kif11 (kinesin family member 11): ISO from CTD PMID:17974955
- Tlx1 (T-cell leukemia, homeobox 1): ISO from CTD PMID:20972433
- Trip13 (thyroid hormone receptor interactor 13): ISO from CTD PMID:28553959

Further genes annotated to more specific terms (212):
Abca3, Abca5, Abcc9, Actr1a, Adcy9, Aldh1a2, Alms1, Arpc4, Arvcf, Asxl1, Baz1b, Bmpr1a, Bnip1, Brip1, Bud23, Calca, Camkmt, Casz1, Catsper2, Cav3, Cc2d1a, Cdkn2a, Chrd, Chrna7, Clip2,
Col11a2, Col4a5, Comt, Cplx1, Crebbp, Crkl, Ctbp1, Ctcf, Ctss, Dbn1, Dcaf7, Dgcr2, Dgcr6, Dgcr8, Dicer1, Disp1, Dlg4, Dmrt1, Dnajc30, Dock1, Dph1, Dsp, Dvl1, Dyrk1a, Ednra,
Ehmt1, Eif4h, Eln, Elp4, Ep300, Epcam, Ercc2, Ercc3, Ess2, Ezh2, Fabp3, Farp2, Fgf8, Fgfrl1, Fkbp6, Flcn, Fli1, Foxn1, Frem1, Fzd3, Fzd9, Gart, Gata1, Gata3, Gdi2,
Gja5, Gja8, Gldc, Gli2, Gstm2, Gtf2i, Gtf2ird1, Gtf3c3, Hadhb, Hdac4, Hdlbp, Hic1, Hnf1a, Hnmt, Hoxa3, Hspd1, Igfbp3, Ins2, Jak1, Jakmip1, Kansl1, Kat6a, Kcnab2, Kcnj6, Kdm5c,
Kif16b, Klf1, Klf13, Kmt2a, Kmt2d, Lama5, Lat2, Letm1, Limk1, Lox, Map2k2, Mapk1, Mir125b2, Mir155, Mir802, Mir99a, Mirlet7c-1, Mlxipl, Mmp9, Mnt, Msx1, Mthfd1, Mthfr, Myl7, Myo1c,
Myof, Napb, Ncf1, Ndst1, Nf1, Nfia, Nqo1, Nras, Nrdc, Nrxn1, Nsd2, Ntf3, Otud7a, Oxtr, Paep, Pafah1b1, Pam16, Pask, Pax6, Pcnt, Pik3ca, Plxnd1, Ppm1b, Prdx2, Prdx6,
Prepl, Prickle1, Rad21, Rad51d, Rai1, Rbm8a, Rbx1, Rcan1, Rcc1l, Reln, Rnf135, Rogdi, Rplp0, Rps14, S100b, Samd9, Samd9l, Satb2, Sftpa1, Sh2b1, Shank3, Shank3<em1Bux>, Sin3a, Six1, Slc19a1,
Slc3a1, Sms, Snap25, Sod1, Sox9, Src, Srgap3, Srl, Srsf4, Stag2, Strc, Tasp1, Tbc1d4, Tbx1, Tcf20, Tert, Tgfbr2, Timp1, Tmem127, Tp53, Tp53bp2, Trappc10, Tuba1a, Uba2, Ubald1,
Ufd1, Usp34, Vegfa, Vip, Wt1, Xpnpep3, Ywhae, Zbtb18, Zeb2, Zfp366, Zmym2, Zrsr2

Disease: Aneuploidy
The chromosomal constitution of cells which deviate from the normal by the addition or subtraction of CHROMOSOMES, chromosome pairs, or chromosome fragments. In a normally diploid cell (DIPLOIDY) the loss of a chromosome pair is termed nullisomy (symbol: 2N-2), the loss of a single chromosome is MONOSOMY (symbol: 2N-1), the addition of a chromosome pair is tetrasomy (symbol: 2N+2), the addition of a single chromosome is TRISOMY (symbol: 2N+1).
Identifier: DOID:9008692
Synonyms: Aneuploid; Aneuploid Cell; Aneuploid Cells; Aneuploidies; Aneuploids
Parent terms: is a Chromosome Aberrations
Child terms with annotated genes: Trisomy (61); Monosomy (155)
